Regulon: MYB107 binding targets
Species: Arabidopsis thaliana
Database: Plant Cistrome DAP-seq (O'Malley et al. 2016)
Family: MYB
Product: myb domain protein 107
GEO sample: GSM1925421
Assay: DAP-seq on native, methylated leaf genomic DNA
Peaks: 8199
Target rule: peak summit from 1,000 bp upstream to 200 bp downstream of the gene start

Genes with a peak near their start (2623):
4CL1, 4CL2, 4CL3, AAE12, AAE15, AAE16, AAE18, AAP3, AAT1, ABA4, ABCB20, ABCB26, ABCB28, ABCB7, ABCC11, ABCE3, ABCG1, ABCG10, ABCG16, ABCG2, ABCG20, ABCG23, ABCG26, ABCG28, ABCG29,
ABCG32, ABCG6, ABCI1, ABCI12, ABCI19, ABF3, ABI1, ABIL2, ACA2, ACA4, ACA6, ACBP6, ACD32.1, ACLA-1, ACLA-2, ACLB-1, ACLB-2, ACR10, ACR6, ACR8, ACX5, ADK1, ADK2, ADSS, ADT1,
ADT4, ADT5, ADT6, AE7, AER, AGD6, AGL103, AGL52, AGL67, AGO7, AGP11, AGP19, AGP21, AGP9, AGT2, AHL18, AHP3, AHP5, AK-LYS1, AKN2, AKR2B, ALDH10A9, ALDH2B7, ALDH3F1, ALDH3H1,
ALDH3I1, ALKBH2, ALL1, AMI1, ANK1, ANNAT2, AOP3, AOX1C, AP3, APG1, APK, APPR6, APR1, APT1, APX1, AR192, ARAC5, ARC3, ARFB1B, ARLA1C, ARP8, arpc2b, ARR3, ASD1, ASF1B,
ASIL1, ASP4, ASP5, AT1G01115, AT1G01210, AT1G01225, AT1G01230, AT1G01305, AT1G01350, AT1G01570, AT1G01880, AT1G01890, AT1G02030, AT1G02110, AT1G02260, AT1G02420, AT1G02470, AT1G02952, AT1G03390, AT1G03520, AT1G03700, AT1G03710, AT1G03820, AT1G04140, AT1G04171,
AT1G04300, AT1G04670, AT1G04840, AT1G04985, AT1G05136, AT1G05270, AT1G05450, AT1G05650, AT1G05860, AT1G06265, AT1G06340, AT1G06470, AT1G06480, AT1G06500, AT1G06550, AT1G06560, AT1G06840, AT1G07020, AT1G07220, AT1G07450, AT1G07460, AT1G07728, AT1G07760, AT1G07795, AT1G07885,
AT1G08050, AT1G08210, AT1G08530, AT1G08760, AT1G09170, AT1G09176, AT1G09245, AT1G09260, AT1G09320, AT1G09920, AT1G09932, AT1G10020, AT1G10350, AT1G10410, AT1G10750, AT1G10790, AT1G10880, AT1G10890, AT1G10900, AT1G11320, AT1G11340, AT1G11360, AT1G11370, AT1G11440, AT1G11785,
AT1G11850, AT1G11860, AT1G12000, AT1G12050, AT1G12390, AT1G12411, AT1G12423, AT1G12451, AT1G12460, AT1G12650, AT1G13195, AT1G13310, AT1G13635, AT1G14010, AT1G14020, AT1G14170, AT1G14225, AT1G14230, AT1G14260, AT1G14430, AT1G14550, AT1G15120, AT1G15250, AT1G15260, AT1G15270,
AT1G15280, AT1G15290, AT1G15405, AT1G15590, AT1G15770, AT1G15830, AT1G16000, AT1G16180, AT1G16210, AT1G16220, AT1G16350, AT1G16515, AT1G16520, AT1G16560, AT1G17430, AT1G17450, AT1G17620, AT1G17960, AT1G17970, AT1G18320, AT1G18720, AT1G18735, AT1G19190, AT1G19485, AT1G19660,
AT1G19715, AT1G19930, AT1G19970, AT1G19980, AT1G20030, AT1G20040, AT1G20130, AT1G20220, AT1G20270, AT1G20280, AT1G20290, AT1G20370, AT1G20816, AT1G20967, AT1G21400, AT1G21420, AT1G21530, AT1G21540, AT1G21738, AT1G21740, AT1G21975, AT1G22010, AT1G22040, AT1G22067, AT1G22290,
AT1G22410, AT1G22470, AT1G22700, AT1G22890, AT1G22980, AT1G23074, AT1G23110, AT1G23120, AT1G23250, AT1G23330, AT1G23390, AT1G23460, AT1G23590, AT1G23680, AT1G23710, AT1G23970, AT1G23980, AT1G24010, AT1G24140, AT1G24270, AT1G24320, AT1G24330, AT1G24388, AT1G24560, AT1G24575,
AT1G24600, AT1G24735, AT1G25422, AT1G25460, AT1G25530, AT1G25570, AT1G26160, AT1G26200, AT1G26218, AT1G26500, AT1G26620, AT1G26761, AT1G26815, AT1G26916, AT1G27050, AT1G27580, AT1G27590, AT1G27900, AT1G28250, AT1G28400, AT1G28610, AT1G28680, AT1G28710, AT1G28730, AT1G28740,
AT1G28815, AT1G28980, AT1G28990, AT1G29000, AT1G29070, AT1G29370, AT1G29380, AT1G29500, AT1G29700, AT1G29710, AT1G29785, AT1G29790, AT1G29880, AT1G30130, AT1G30600, AT1G30730, AT1G30750, AT1G30780, AT1G31370, AT1G31550, AT1G31935, AT1G32172, AT1G32260, AT1G33170, AT1G33265,
AT1G33709, AT1G33710, AT1G33811, AT1G33925, AT1G34350, AT1G34418, AT1G34480, AT1G35180, AT1G35181, AT1G35250, AT1G35333, AT1G35420, AT1G35516, AT1G35830, AT1G36070, AT1G36675, AT1G44080, AT1G44970, AT1G45231, AT1G46554, AT1G46840, AT1G47280, AT1G47395, AT1G47480, AT1G47655,
AT1G47900, AT1G47940, AT1G47970, AT1G47980, AT1G48160, AT1G48390, AT1G48400, AT1G48570, AT1G48830, AT1G48840, AT1G48860, AT1G48990, AT1G49450, AT1G49490, AT1G49520, AT1G49650, AT1G49700, AT1G50270, AT1G50691, AT1G50954, AT1G51380, AT1G51650, AT1G52155, AT1G52490, AT1G52820,
AT1G53340, AT1G53345, AT1G53780, AT1G54540, AT1G54610, AT1G54775, AT1G55040, AT1G55210, AT1G55270, AT1G55980, AT1G56020, AT1G56230, AT1G56233, AT1G56310, AT1G56320, AT1G56385, AT1G57610, AT1G57720, AT1G58060, AT1G58070, AT1G58110, AT1G58170, AT1G58230, AT1G58420, AT1G59453,
AT1G59790, AT1G60400, AT1G60420, AT1G60783, AT1G61150, AT1G61240, AT1G61350, AT1G61670, AT1G61795, AT1G62190, AT1G62320, AT1G62863, AT1G62870, AT1G62978, AT1G63010, AT1G63080, AT1G63100, AT1G63140, AT1G63480, AT1G63870, AT1G64600, AT1G64610, AT1G64850, AT1G64910, AT1G65481,
AT1G65483, AT1G65560, AT1G65870, AT1G66110, AT1G66310, AT1G66460, AT1G66510, AT1G66530, AT1G66810, AT1G67050, AT1G67060, AT1G67148, AT1G67250, AT1G67328, AT1G67350, AT1G67365, AT1G67530, AT1G67635, AT1G67670, AT1G67700, AT1G68270, AT1G68340, AT1G68350, AT1G68380, AT1G68630,
AT1G68670, AT1G68860, AT1G69170, AT1G69190, AT1G69250, AT1G69350, AT1G69420, AT1G69630, AT1G70080, AT1G70130, AT1G70150, AT1G70340, AT1G70380, AT1G70500, AT1G70680, AT1G71015, AT1G71070, AT1G71360, AT1G71691, AT1G71780, AT1G71840, AT1G71850, AT1G71970, AT1G72010, AT1G72110,
AT1G72120, AT1G72141, AT1G72230, AT1G72240, AT1G72580, AT1G72590, AT1G72700, AT1G72950, AT1G73066, AT1G73230, AT1G73655, AT1G73900, AT1G73980, AT1G74120, AT1G74130, AT1G74300, AT1G74360, AT1G74460, AT1G74790, AT1G75150, AT1G75160, AT1G75180, AT1G75190, AT1G75370, AT1G75400,
AT1G75760, AT1G75800, AT1G76065, AT1G76070, AT1G76370, AT1G76440, AT1G76450, AT1G76550, AT1G76610, AT1G76700, AT1G77060, AT1G77370, AT1G77500, AT1G77520, AT1G77600, AT1G77610, AT1G77620, AT1G77660, AT1G77682, AT1G77855, AT1G78110, AT1G78180, AT1G78210, AT1G78400, AT1G78420,
AT1G78550, AT1G78560, AT1G78790, AT1G78990, AT1G79470, AT1G79570, AT1G79660, AT1G79710, AT1G80520, AT2G01010, AT2G01023, AT2G01060, AT2G01070, AT2G01510, AT2G01580, AT2G01600, AT2G01610, AT2G01800, AT2G02780, AT2G03821, AT2G03931, AT2G04115, AT2G05420, AT2G05920, AT2G06845,
AT2G07120, AT2G07190, AT2G07687, AT2G07792, AT2G11773, AT2G13125, AT2G13422, AT2G13623, AT2G14255, AT2G14440, AT2G14692, AT2G14860, AT2G15300, AT2G15580, AT2G16760, AT2G17240, AT2G17600, AT2G17680, AT2G17710, AT2G17723, AT2G17760, AT2G17787, AT2G17880, AT2G18162, AT2G18480,
AT2G18560, AT2G18750, AT2G18770, AT2G18910, AT2G18917, AT2G19080, AT2G19150, AT2G19385, AT2G19680, AT2G19750, AT2G20030, AT2G20050, AT2G20470, AT2G20616, AT2G20618, AT2G20921, AT2G21100, AT2G21120, AT2G21340, AT2G21430, AT2G21990, AT2G22200, AT2G22280, AT2G22340, AT2G22345,
AT2G22370, AT2G22510, AT2G22530, AT2G22805, AT2G22890, AT2G22930, AT2G23370, AT2G23450, AT2G23690, AT2G23700, AT2G23780, AT2G23910, AT2G24030, AT2G24140, AT2G24310, AT2G24470, AT2G24480, AT2G24545, AT2G24580, AT2G24700, AT2G25270, AT2G25355, AT2G25360, AT2G25520, AT2G25970,
AT2G26750, AT2G26780, AT2G26800, AT2G26850, AT2G27940, AT2G28140, AT2G28240, AT2G28426, AT2G28625, AT2G28770, AT2G28870, AT2G28940, AT2G28960, AT2G28970, AT2G29040, AT2G29210, AT2G29340, AT2G29360, AT2G29370, AT2G29600, AT2G29710, AT2G29970, AT2G30180, AT2G30350, AT2G30850,
AT2G30940, AT2G30985, AT2G31090, AT2G31620, AT2G31730, AT2G31790, AT2G31850, AT2G32090, AT2G32190, AT2G32350, AT2G32560, AT2G32645, AT2G33360, AT2G33650, AT2G33705, AT2G33850, AT2G33890, AT2G33900, AT2G33960, AT2G34185, AT2G34200, AT2G34355, AT2G34357, AT2G34590, AT2G34620,
AT2G34930, AT2G35040, AT2G35170, AT2G35360, AT2G35380, AT2G35390, AT2G35410, AT2G35580, AT2G35585, AT2G35680, AT2G35765, AT2G35900, AT2G36210, AT2G36290, AT2G36295, AT2G36410, AT2G36430, AT2G36440, AT2G36881, AT2G37030, AT2G37070, AT2G37200, AT2G37500, AT2G37520, AT2G37530,
AT2G37580, AT2G37670, AT2G37680, AT2G37690, AT2G37870, AT2G37980, AT2G38025, AT2G38030, AT2G38152, AT2G38180, AT2G38240, AT2G38600, AT2G38780, AT2G39110, AT2G40070, AT2G40113, AT2G40116, AT2G40520, AT2G40802, AT2G40935, AT2G40990, AT2G41040, AT2G41160, AT2G41170, AT2G41415,
AT2G41905, AT2G41990, AT2G42020, AT2G42060, AT2G42100, AT2G42130, AT2G42310, AT2G42360, AT2G42760, AT2G42860, AT2G42990, AT2G43137, AT2G43138, AT2G43160, AT2G43220, AT2G43310, AT2G43320, AT2G43375, AT2G43386, AT2G43390, AT2G43420, AT2G43470, AT2G43630, AT2G43640, AT2G43800,
AT2G44130, AT2G44230, AT2G44250, AT2G44430, AT2G44581, AT2G44630, AT2G44730, AT2G44735, AT2G44760, AT2G44820, AT2G45040, AT2G45120, AT2G45300, AT2G45620, AT2G45910, AT2G46160, AT2G46290, AT2G46320, AT2G46490, AT2G46550, AT2G46850, AT2G47370, AT2G47380, AT2G47500, AT2G47895,
AT2G48130, AT2G48160, AT3G01300, AT3G01325, AT3G01360, AT3G01450, AT3G01580, AT3G01705, AT3G01810, AT3G01880, AT3G01980, AT3G02160, AT3G02190, AT3G02220, AT3G02242, AT3G02360, AT3G02390, AT3G02450, AT3G02460, AT3G02670, AT3G02880, AT3G02960, AT3G03400, AT3G03610, AT3G03700,
AT3G03920, AT3G03940, AT3G04220, AT3G04300, AT3G04360, AT3G04560, AT3G04590, AT3G04780, AT3G05050, AT3G05165, AT3G05320, AT3G05410, AT3G05600, AT3G05602, AT3G05725, AT3G05741, AT3G05746, AT3G05858, AT3G05990, AT3G06105, AT3G06390, AT3G06545, AT3G06665, AT3G06750, AT3G06778,
AT3G07010, AT3G07460, AT3G07470, AT3G07480, AT3G07750, AT3G07900, AT3G08630, AT3G08890, AT3G08960, AT3G09032, AT3G09035, AT3G09060, AT3G09320, AT3G09630, AT3G09730, AT3G09980, AT3G09990, AT3G10060, AT3G10195, AT3G10200, AT3G10350, AT3G10590, AT3G10840, AT3G10845, AT3G11100,
AT3G11210, AT3G11285, AT3G11320, AT3G11395, AT3G11450, AT3G11490, AT3G11560, AT3G11780, AT3G11800, AT3G11810, AT3G12030, AT3G12170, AT3G12540, AT3G12590, AT3G12900, AT3G12910, AT3G13226, AT3G13228, AT3G13240, AT3G13435, AT3G13590, AT3G13660, AT3G13760, AT3G13820, AT3G14100,
AT3G14360, AT3G14380, AT3G14960, AT3G15010, AT3G15070, AT3G15080, AT3G15120, AT3G15630, AT3G15770, AT3G15830, AT3G15940, AT3G16010, AT3G16310, AT3G16710, AT3G16940, AT3G17070, AT3G17120, AT3G17130, AT3G17500, AT3G17570, AT3G18215, AT3G18900, AT3G18950, AT3G19000, AT3G19184,
AT3G19360, AT3G19370, AT3G19470, AT3G19850, AT3G20395, AT3G20510, AT3G20760, AT3G20898, AT3G21300, AT3G21310, AT3G21330, AT3G21410, AT3G21755, AT3G22121, AT3G22142, AT3G22150, AT3G22450, AT3G22540, AT3G22600, AT3G22620, AT3G22845, AT3G23460, AT3G23570, AT3G23860, AT3G23870,
AT3G24000, AT3G24030, AT3G24068, AT3G24070, AT3G24600, AT3G24750, AT3G24840, AT3G25030, AT3G25640, AT3G25855, AT3G26235, AT3G26380, AT3G26616, AT3G26730, AT3G26750, AT3G26760, AT3G26950, AT3G26990, AT3G27200, AT3G27500, AT3G27570, AT3G27630, AT3G27640, AT3G28460, AT3G28620,
AT3G28680, AT3G28750, AT3G29010, AT3G29310, AT3G29630, AT3G31402, AT3G33528, AT3G33530, AT3G41761, AT3G41762, AT3G41768, AT3G41979, AT3G43291, AT3G43890, AT3G44230, AT3G44450, AT3G44765, AT3G44810, AT3G44850, AT3G45080, AT3G45470, AT3G45490, AT3G45580, AT3G45680, AT3G45700,
AT3G45710, AT3G45800, AT3G45840, AT3G45850, AT3G45880, AT3G46410, AT3G46570, AT3G46650, AT3G46658, AT3G46680, AT3G46850, AT3G46901, AT3G47020, AT3G47050, AT3G47120, AT3G47130, AT3G47342, AT3G47347, AT3G47540, AT3G47610, AT3G48020, AT3G48180, AT3G48710, AT3G48840, AT3G48880,
AT3G48940, AT3G49055, AT3G49060, AT3G49320, AT3G49330, AT3G49420, AT3G49440, AT3G49650, AT3G49820, AT3G49840, AT3G50030, AT3G50190, AT3G50200, AT3G50337, AT3G50350, AT3G50400, AT3G50682, AT3G50685, AT3G50780, AT3G50800, AT3G51230, AT3G51270, AT3G51510, AT3G51660, AT3G51670,
AT3G51700, AT3G51710, AT3G52220, AT3G52230, AT3G52285, AT3G52360, AT3G52470, AT3G52550, AT3G52790, AT3G53050, AT3G53220, AT3G53600, AT3G53960, AT3G54085, AT3G54250, AT3G54360, AT3G54363, AT3G54366, AT3G54530, AT3G54570, AT3G54680, AT3G55020, AT3G55420, AT3G55573, AT3G55580,
AT3G55790, AT3G55795, AT3G55860, AT3G55870, AT3G56130, AT3G56230, AT3G56250, AT3G56750, AT3G57110, AT3G57450, AT3G57620, AT3G57890, AT3G58330, AT3G58510, AT3G58540, AT3G58770, AT3G58930, AT3G58950, AT3G58980, AT3G59080, AT3G59110, AT3G59300, AT3G60110, AT3G60200, AT3G60340,
AT3G60370, AT3G60450, AT3G60560, AT3G60590, AT3G60770, AT3G60780, AT3G61490, AT3G61678, AT3G61680, AT3G61800, AT3G61810, AT3G62097, AT3G62160, AT3G62220, AT3G62580, AT3G62590, AT3G62820, AT3G62970, AT3G62988, AT3G63445, AT3G66652, AT4G00525, AT4G00695, AT4G00895, AT4G01023,
AT4G01335, AT4G01355, AT4G01516, AT4G01575, AT4G01730, AT4G01790, AT4G02090, AT4G02170, AT4G02340, AT4G02655, AT4G03405, AT4G03420, AT4G03480, AT4G03540, AT4G04480, AT4G05030, AT4G05040, AT4G05620, AT4G06599, AT4G08210, AT4G08867, AT4G08910, AT4G09587, AT4G09670, AT4G09810,
AT4G10030, AT4G10430, AT4G10510, AT4G10603, AT4G10820, AT4G11020, AT4G11680, AT4G11690, AT4G11745, AT4G11911, AT4G11970, AT4G12210, AT4G12220, AT4G12230, AT4G12380, AT4G12500, AT4G12545, AT4G12710, AT4G12870, AT4G13100, AT4G13230, AT4G13400, AT4G13450, AT4G13680, AT4G13820,
AT4G13918, AT4G14165, AT4G14190, AT4G14368, AT4G14746, AT4G15060, AT4G15120, AT4G15140, AT4G15430, AT4G15820, AT4G15960, AT4G15970, AT4G16150, AT4G16447, AT4G16610, AT4G16970, AT4G16980, AT4G17080, AT4G17280, AT4G17480, AT4G17520, AT4G17680, AT4G18650, AT4G18690, AT4G19045,
AT4G19160, AT4G19370, AT4G19645, AT4G19920, AT4G20230, AT4G20350, AT4G20390, AT4G20430, AT4G20840, AT4G21570, AT4G21630, AT4G21640, AT4G21902, AT4G21903, AT4G21926, AT4G22030, AT4G22120, AT4G22470, AT4G22753, AT4G22820, AT4G23500, AT4G23740, AT4G23880, AT4G23885, AT4G24070,
AT4G24130, AT4G24140, AT4G24610, AT4G24810, AT4G24975, AT4G25030, AT4G25320, AT4G25635, AT4G25670, AT4G25672, AT4G25680, AT4G25707, AT4G25710, AT4G25719, AT4G26040, AT4G26365, AT4G26370, AT4G26375, AT4G26380, AT4G26400, AT4G26483, AT4G26580, AT4G26582, AT4G26650, AT4G26790,
AT4G26880, AT4G26940, AT4G26980, AT4G27020, AT4G27130, AT4G27190, AT4G27560, AT4G27570, AT4G27620, AT4G27870, AT4G27875, AT4G28230, AT4G28360, AT4G28362, AT4G28450, AT4G28460, AT4G28940, AT4G29030, AT4G29260, AT4G29690, AT4G29735, AT4G29970, AT4G30310, AT4G30470, AT4G30670,
AT4G30750, AT4G30760, AT4G31240, AT4G31248, AT4G31760, AT4G32050, AT4G32120, AT4G32140, AT4G32272, AT4G32330, AT4G32430, AT4G33080, AT4G33160, AT4G33565, AT4G33620, AT4G33740, AT4G33910, AT4G34220, AT4G34550, AT4G34588, AT4G34800, AT4G34881, AT4G34960, AT4G35030, AT4G35080,
AT4G35160, AT4G35170, AT4G35220, AT4G35880, AT4G35980, AT4G36010, AT4G36515, AT4G36610, AT4G36648, AT4G36770, AT4G36860, AT4G37080, AT4G37290, AT4G37380, AT4G37420, AT4G38030, AT4G38040, AT4G38080, AT4G38215, AT4G38670, AT4G38780, AT4G38781, AT4G38790, AT4G38810, AT4G38950,
AT4G38980, AT4G39230, AT4G39235, AT4G39320, AT4G39530, AT4G39580, AT4G39750, AT4G39753, AT4G39756, AT4G39930, AT4G39952, AT4G39955, AT4G39970, AT4G40045, AT4G40085, AT5G01020, AT5G01790, AT5G01870, AT5G01880, AT5G01910, AT5G02140, AT5G02160, AT5G02240, AT5G02540, AT5G02580,
AT5G02615, AT5G02850, AT5G02990, AT5G03030, AT5G03250, AT5G03430, AT5G03445, AT5G03668, AT5G03930, AT5G03970, AT5G04250, AT5G04970, AT5G05040, AT5G05060, AT5G05640, AT5G05945, AT5G05985, AT5G06610, AT5G07400, AT5G07475, AT5G07570, AT5G07820, AT5G08250, AT5G08480, AT5G08600,
AT5G09655, AT5G09820, AT5G09840, AT5G09910, AT5G10160, AT5G10350, AT5G10525, AT5G10740, AT5G11020, AT5G11130, AT5G11225, AT5G11600, AT5G11650, AT5G11980, AT5G12400, AT5G12420, AT5G13260, AT5G13900, AT5G13970, AT5G14140, AT5G14150, AT5G14160, AT5G14360, AT5G14410, AT5G14470,
AT5G14520, AT5G14730, AT5G14880, AT5G14980, AT5G14990, AT5G15120, AT5G15180, AT5G15200, AT5G15300, AT5G15360, AT5G15390, AT5G15520, AT5G15640, AT5G15790, AT5G15820, AT5G15870, AT5G15880, AT5G16040, AT5G16250, AT5G16330, AT5G16720, AT5G16740, AT5G16920, AT5G17000, AT5G17010,
AT5G17090, AT5G17160, AT5G17410, AT5G17500, AT5G17795, AT5G18661, AT5G18840, AT5G19060, AT5G19440, AT5G19485, AT5G19570, AT5G19580, AT5G19590, AT5G19840, AT5G20120, AT5G20500, AT5G20860, AT5G21100, AT5G22020, AT5G22070, AT5G22270, AT5G22390, AT5G22450, AT5G22810, AT5G22920,
AT5G23170, AT5G23240, AT5G23330, AT5G23400, AT5G23520, AT5G23575, AT5G23750, AT5G23760, AT5G23820, AT5G23870, AT5G23890, AT5G23920, AT5G24260, AT5G24350, AT5G24430, AT5G24610, AT5G24620, AT5G24640, AT5G24650, AT5G24760, AT5G24810, AT5G24820, AT5G25320, AT5G25360, AT5G25640,
AT5G25750, AT5G25752, AT5G25754, AT5G26360, AT5G26600, AT5G26620, AT5G26720, AT5G26731, AT5G26960, AT5G27470, AT5G27889, AT5G27890, AT5G27930, AT5G28150, AT5G28500, AT5G29054, AT5G33370, AT5G33421, AT5G34780, AT5G34828, AT5G35110, AT5G35480, AT5G35735, AT5G35960, AT5G36100,
AT5G36920, AT5G37410, AT5G37540, AT5G37690, AT5G38210, AT5G38314, AT5G38320, AT5G38510, AT5G38520, AT5G38650, AT5G38790, AT5G39230, AT5G39410, AT5G40000, AT5G40100, AT5G40270, AT5G40275, AT5G40400, AT5G40570, AT5G40700, AT5G40710, AT5G41109, AT5G41580, AT5G41612, AT5G41675,
AT5G41810, AT5G41992, AT5G42000, AT5G42050, AT5G42060, AT5G42232, AT5G42310, AT5G42620, AT5G43100, AT5G43190, AT5G43211, AT5G43403, AT5G43530, AT5G43570, AT5G43930, AT5G44090, AT5G44220, AT5G44350, AT5G44360, AT5G44380, AT5G44550, AT5G44568, AT5G44569, AT5G44600, AT5G44730,
AT5G44910, AT5G45470, AT5G45475, AT5G45910, AT5G45920, AT5G46080, AT5G46140, AT5G46160, AT5G47130, AT5G47250, AT5G47260, AT5G47400, AT5G47530, AT5G47600, AT5G47635, AT5G47700, AT5G47710, AT5G48020, AT5G48340, AT5G48500, AT5G48530, AT5G48560, AT5G48710, AT5G48790, AT5G48980,
AT5G50070, AT5G50100, AT5G50130, AT5G50370, AT5G51380, AT5G51400, AT5G51530, AT5G51770, AT5G51780, AT5G51910, AT5G52130, AT5G52355, AT5G53080, AT5G53150, AT5G53320, AT5G53330, AT5G53380, AT5G53710, AT5G53720, AT5G53730, AT5G53930, AT5G53990, AT5G54000, AT5G54020, AT5G54067,
AT5G54145, AT5G54165, AT5G54240, AT5G54300, AT5G54360, AT5G54585, AT5G55125, AT5G55320, AT5G55340, AT5G55620, AT5G55750, AT5G55840, AT5G55855, AT5G55860, AT5G55970, AT5G55980, AT5G56350, AT5G56369, AT5G56480, AT5G56610, AT5G56745, AT5G56770, AT5G56820, AT5G56840, AT5G57040,
AT5G57535, AT5G57790, AT5G57840, AT5G58000, AT5G58300, AT5G58375, AT5G58400, AT5G58540, AT5G58620, AT5G58640, AT5G58790, AT5G58920, AT5G59105, AT5G59140, AT5G59770, AT5G60060, AT5G60150, AT5G60580, AT5G60710, AT5G60750, AT5G61100, AT5G61190, AT5G61290, AT5G61300, AT5G61510,
AT5G61865, AT5G62140, AT5G62210, AT5G62350, AT5G62580, AT5G62998, AT5G63040, AT5G63250, AT5G63260, AT5G63480, AT5G64030, AT5G64090, AT5G64270, AT5G64950, AT5G65015, AT5G65170, AT5G65220, AT5G65533, AT5G65535, AT5G65540, AT5G65575, AT5G65580, AT5G65660, AT5G65687, AT5G66005,
AT5G66070, AT5G66120, AT5G66550, AT5G66580, AT5G66600, AT5G67200, AT5G67455, ATCAD4, ATCHX7, ATCSLB05, ATERDJ3A, ATG8F, ATHXK4, ATIM, AtIPCS1, ATKDSA2, ATL3, ATL63, ATMAP65-6, ATMS1, ATN1, ATOBGM, ATP5, ATPMEPCRD, ATR2,
ATRAD17, AtRZ-1c, ATSK12, ATSYP24, AUG5, AUR2, AVP1, B ALPHA, B120, BAG4, BAS, BASS2, BBX19, BCAT-1, BCAT4, BCCP2, BCDH BETA1, BCE2, BCP1, BEH1, BGLU17, BGLU18, BHLH101, bHLH38, BIL4,
BIN4, BIO1, BOB1, BPC6, BPG2, BPM2, BPM4, BPS2, BSK6, BT2, BTF3, BUB3.1, BZIP17, bZIP2, bZIP58, bZIP6, C4H, CAC1, CAC3, CAD5, CalS7, CAM5, CAM9, CASP5, CAT2,
CB5-B, CB5-C, CBL1, CBL3, CBR, CCD1, CcdA, CCoAOMT1, CCP1, CCR1, CDC27a, cdc2cAt, CDKD1;1, CDPK1, CDS4, CEL5, CEP3, CER10, CER4, CH1, CHC1, CHIA, CHR11, CHR34, CHX21,
CHX25, CHX9, cICDH, CINV1, CINV2, CIPK18, CIPK2, CIPK8, CKB2, CKL2, CKS1, CLE42, CLF, CLPB4, CLPP4, CNBT1, CNGC16, CNGC18, CNGC7, CNGC8, COL2, COL4, CP12-3, CPI1, CPK14,
CPK18, CPK33, CPK34, Cpn60beta3, cPT5, CR88, CRK1, CRK12, CRK36, CRL2, CRLK1, CRR2, CRR21, CRR3, CRR42, CSA1, CSLB01, CSTF77, CUL2, CXE12, CXE13, CYCD3;1, CYCJ18, CYCP4;3, CYP704B1,
CYP705A1, CYP705A22, CYP705A6, CYP710A2, CYP714A2, CYP716A1, CYP71A23, CYP71A28, CYP71B37, CYP77A9, CYP77B1, CYP78A8, CYP79B2, CYP79B3, CYP81D5, CYP81D6, CYP81D7, CYP82F1, CYP83A1, CYP83B1, CYP86A2, CYP86A8, CYP86B1, CYP86C2, CYP96A4,
CYP98A3, CYSC1, DA1, DCP5-L, DDL, DEG3, DET1, DFB, DFR, DGAT3, DGK6, DGL1, DHAR1, DHNAT1, DHS1, DJ1F, DL1E, DML2, DMP1, DOF2.4, DOX1, DPBF2, DRL1, DRP4A, DRP5A,
DRT101, DSEL, DSPTP1, DTA4, DUF4, EB1B, ECA3, ECT1, EDA35, EDA4, EHB1, EIF4E, EIF4G, ELC, ELF4-L4, EMB1006, EMB1080, EMB1135, EMB1144, EMB1586, EMB2024, EMB2107, emb2191, emb2458, EMB2743,
EMB2745, EMB2765, EMB2775, EMB3119, EMB3135, ENDO5, ENT1, ERA1, ERD2B, ERF1-3, ERF104, ERF12, ERF13, ERG28, ESE2, ESP, ETFBETA, ETFQO, EXL4, EXO70D3, EXO70F1, EXO70G1, EXO70G2, EXO70H2, EXP3,
EXPA17, EXPA25, F3H, F8H, FADA, FAR1, FaTA, FATB, FBA4, FBH4, FCA, FdC1, FER, FIP2, FIS2, FKBP13, FKF1, FLA1, FLN2, FLS3, FMO GS-OX1, FOLK, FRA1, FRK1, FRO8,
FRS8, ftsh7, FTSZ2-2, FUS12, FUT3, G18F, G3Pp1, G6PD3, G6PD5, GA2OX4, GA2OX6, GASA1, GASA4, GATA17, GATA5, GATL10, GAUT2, GBF6, GCL2, GCT, GDH1, GDU3, GEA6, GER1, GGP1,
GGP3, GH3.4, GILP, GL2, GLB1, GLC, GLN1.3, GLP10, GLP7, GLX2-5, GME, GNA1, GolS10, GORK, GPAT4, GPAT5, GPAT7, GPDHC1, GPK1, GPX2, GRF12, GRP20, GRX480, GRXC1, GS2,
GSA1, GSH2, GSL09, GSTF9, GSTT2, GSTU20, GSTU25, GSTU8, GTB1, GTR1, GulLO2, GulLO4, GUN1, GUT2, HA8, HAF2, HAI2, HAK5, HAT22, HB-2, HB-8, HBP5, HCD1, HCS1, HCT,
HDA15, HDG3, HDS, HEMG2, HEN4, HEXO3, HHP1, HMA1, HMGB5, HOL2, HOS10, HSK, HSL1, HSL2, HSP23.6-MITO, HSP93-III, HTA12, HTA13, HTB2, HTH, HYD1, IAA10, IAA15, IAA16, IAA5,
IAGLU, IBH1, IBR10, ICME-LIKE1, ICU2, IDD4, IGMT5, ILP1, ILR2, IMPA-4, IMPA-7, IMS1, INT1, IOS1, IPK1, IPT5, IPT7, IQD13, IQD23, IQD3, iqd32, IRX1, IRX12, IRX3, ISA3,
J20, J8, JAZ10, JAZ5, JMJ18, KAB1, KAK, KAS III, KAT5, KCR1, KCS1, KCS10, KCS13, KCS16, KCS20, KIPK, KNAT3, KNAT5, KNAT7, KP1, KPHMT1, KUP5, KUP6, LAC1, LAC12,
LAC13, LAC16, LAC3, LAC5, LAC8, LACS2, LACS3, LACS9, LAP3, LAP5, LARP1b, LAX3, LBD1, LBD11, LBD20, LBD38, LBO1, LCBK2, LCR12, LCR29, LCR58, LCR61, LCR63, LCR80, LGT8,
LHCB6, LIP1, LLG3, LOG2, LOG7, LON1, LPA1, LPAT4, LPAT5, LPD1, LPLAT1, LPP3, LPR1, LpxD2, LpxK, LSH1, LTA2, LTP5, LTP6, LUL2, LUT1, LYM3, LysoPL2, MAC3B, MAM1,
MAMI, MAN7, MAPKKK18, MAPR3, MAT3, MBD11, MBD9, MBP1, MBP2, MC1, MEE16, MEE21, MEE3, MEE32, MEE60, MEF22, MFP2, MIOX1, MIOX4, MIPS3, MIR156h, MIR159a, MIR167d, MIR171b, MIR171c,
MIR2111a, MIR396b, MIR408, MIR413, MIR779, MIR835, MIR839, MIR864, MIR866, MIR869, MIRO3, MKP2, MLO11, MMH-1, MMZ2, MOT2, MPK19, MPK9, MRLK, MS2, MSBP1, MSD1, MSL5, MT1C, MTHFR1,
MTHFR2, MTM1, MTO1, MTPB1, MUB4, MUB6, MUR1, MYB111, MYB23, MYB3, MYB32, MYB33, MYB4, MYB41, MYB42, MYB43, MYB6, MYB67, MYB80, MYB84, MYB89, NAC010, NAC057, NAC058, NAC080,
NAC096, NADP-ME2, NADP-ME4, NAS4, NDP1, NEK5, NF-YA2, NF-YA6, NF-YB11, NF-YC1, NF-YC10, NF-YC4, NF-YC7, NF-YC9, NFD4, NFXL1, NHO1, NIP7;1, NOI, NP3, NPGR2, NPL41, NRPD2A, NRT2.3, NRT2.6,
NRT2.7, NS1, NSP1, NTMC2T5.2, NTRC, NTT1, NUDT11, NUDT16, NUDT17, NUDT7, NUDX15, OASA1, OASC, OCT1, OCT4, OCT6, OEP16-3, OFP15, OFP17, OFP5, OMR1, OPR2, OPT3, OPT9, ORC1B,
ORP1D, ORTHL, OST1, P40, PAG1, PAL1, PAL2, PANK2, PAO4, PAO5, PAP1, PAP25, PAP29, PAS1, PAS2, PBCP, PBG1, PBL1, PBP1, PBRP, PCS2, PD1, PDE345, PDH-E1 ALPHA, PDH-E1 BETA,
PDIL5-1, PDLP4, PDS1, PELPK1, PELPK2, PEN1, PEN2, PEX3-1, PFD1, PGDH, PH1, PHB5, PHO2, PHOS32, PHT2;1, PIP1;4, PIP5K9, PKP-ALPHA, PKp3, PLA-I{beta]2, PLDBETA1, PLP8, PME2, PMEPCRF, PMP22,
PnsB4, PnsB5, POB1, POLA2, PP2-B13, PP2-B14, PP2CG1, PPa5, PPD6, PPOX, PPX2, PR1, PRA1.A2, PRA1.A3, PRA1.G2, PRAF1, PRK, PRMT3, PROPEP1, PROPEP2, PROPEP3, PROPEP6, PRORP3, PRP2, PRP39-2,
PRP40C, PRR5, PRX52, PSAT, PSBP-1, PSD3, PSF2, PSK2, PSK5, PSRP6, PTAC18, PTR5, PTR6, PUM19, PUP3, PUP8, PWP2, PYD4, PYL6, QRT3, QWRF7, QWRF8, RAB8C, RABA2D, RABA3,
RABA4D, RABH1d, RAD52-2, RALF1, RALFL24, RAN4, RANGAP1, RAP2.6, RARE1, RbcX2, RBL4, RBOHA, RBP-DR1, RCI2B, RCI3, RD20, RECQSIM, REP, RER1, REV3, RFC3, RGL1, RGL3, RGLG1, RGP1,
RGP4, RGS1, RGTA1, RHA1, RHL41, RHM1, RHS16, RHS8, RIE1, RIN4, RING1, RKL1, RLP15, RNR2A, ROC4, ROC5, ROP1, ROP2, ROPGEF6, RPN10, RPN12b, RPN1A, RPS2, RPS5, RPT2,
RPT3, RRC1, RS40, RSH2, RTFL15, RTV1, RUL1, RUS6, RWA4, RWP1, RXF26, SAB, SAD2, SAM-2, SAM1, SAPX, SAR1, SBTI1.1, SCAR4, SCO2, scpl10, scpl25, scpl28, scpl29, scpl3,
scpl35, scpl5, SDG25, SDH6, SEC15B, SEF, SEN1, SEP1, SERAT1;1, SESA1, SEX4, SFGH, SGB1, SGP1, SGR2, SHN1, SHS1, SHT, SIGA, SIP1A, SK2, SK20, SK42, SKdZeta, SKIP3,
SKP1, SKS6, sks8, SLAH1, SLT1, SmD3, SMO2-1, SMT2, SNAP33, SNOR108, SNRK2.10, SNX2b, SOT16, SOT17, SOX, SP1L5, SPL7, SPP1, SPPA, SPS1F, SPX1, SRS2, SS2, SSL1, SSL3,
ST2A, STN8, STO, STP12, STR18, SUB1, SUC2, SULTR3;1, SUS2, SUS4, SUS5, SUT4, SUVH7, SVL2, SWEET10, SWI3B, SYP122, SYP61, SYP73, SYTC, TAC1, TBL1, TBL20, TBL30, TBL33,
TBL42, TDP1, TED6, TET17, TET3, TET4, THO5, Tic20-IV, TIFY8, TIL1, TIR, TKI1, TLP1, TLP18.3, TMK1, TOM40, TOP1ALPHA, TOPP1, TPD1, TPR2, TPS4, TRFL1, TRM13, TRM31, TRM6,
TRN2, TRP1, TRX1, TSB1, TSB2, TSBtype2, TSC10A, TSD2, TSK, TT12, TT4, TTG2, TUA5, UAP56a, UBC7, UBP19, UBP21, UBP5, UBP9, UBQ3, UBQ9, UCC1, UCC3, UGD3, UGT71C3,
UGT71C4, UGT73B4, UGT78D3, UGT84A4, UGT84B1, UGT84B2, UGT85A5, UGT88A1, ULI3, ULT2, UMAMIT22, UMAMIT36, UMAMIT37, UMAMIT41, UMAMIT45, UNE7, UPL2, UTR5, UVR3, UXS1, UXS3, UXS6, VAMP725, VAP27-2, VIM2,
VIP3, VPS45, VPS60.1, VSR5, WAK4, WAKL1, WEB1, WES1, WIH1, WIN2, WIT2, WLIM2b, WNK8, WOX8, WRI4, WRKY15, WRKY24, WRKY39, WRKY40, WRKY43, WRKY56, WRKY60, WRKY62, WRKY66, WRKY74,
WTF9, XBAT33, XBAT34, XEG113, XIK, XTH12, XTH24, XTH25, YLS2, YLS5, YSL2, YUC11, ZAP1, ZAR1, ZAT11, ZAT6, ZDS, ZF2, ZF3, ZFN1, ZFP1, ZFP8, ZW2
